# SIN3B (part 2 of 2)

Organism: Homo sapiens
Source: Harmonizome dataset ChEA Transcription Factor Targets
Set type: transcription factor
Association: target gene-transcription factor associations from low-throughput or high-throughput transcription factor functional studies
Measurement: association by data aggregation

SIN3 transcription regulator family member B.  (NCBI Entrez Gene Database, 23309)

Genes, continued:
MED22, MED26, MED27, MED28, MED6, MED8, MED9, MEI1, MEIS1, MEIS3, MELK, METAP1D, METTL1, METTL13, METTL14, METTL21A, METTL23, MEX3A, MEX3B, MFAP3, MFAP3L, MFF, MFN1, MFNG, MFRP,
MFSD1, MFSD11, MGA, MGAT1, MGAT3, MGMT, MIA2, MIB1, MIB2, MICALL1, MICOS10, MICOS13, MICU2, MID1IP1, MIDEAS, MIEF1, MIEN1, MINDY4, MINK1, MIPEP, MIR10B, MIR1199, MIR1249, MIR129-1, MIR129-2,
MIR130A, MIR130B, MIR132, MIR137, MIR139, MIR145, MIR148A, MIR152, MIR15A, MIR181C, MIR199B, MIR202, MIR205, MIR212, MIR23A, MIR23B, MIR29A, MIR30D, MIR342, MIR346, MIR34C, MIR423, MIR582, MIR598, MIR760,
MIR762, MIR802, MIR873, MIR9-1, MIR9-3, MIR92B, MIRLET7D, MIS18BP1, MISO1, MKLN1, MKNK1, MKS1, MLC1, MLEC, MLF1, MLLT11, MLLT6, MLXIP, MMAA, MMEL1, MMP24, MMS22L, MMUT, MNT, MNX1,
MOAP1, MOB3A, MOB4, MOCS3, MOGAT1, MON1B, MORC1, MORC3, MORF4L1, MORN1, MORN2, MORN5, MPC2, MPIG6B, MPP4, MPST, MRAS, MRM1, MRM2, MRM3, MRPL10, MRPL11, MRPL12, MRPL17, MRPL2,
MRPL20, MRPL22, MRPL23, MRPL33, MRPL34, MRPL39, MRPL44, MRPL45, MRPL52, MRPL53, MRPL55, MRPL58, MRPL9, MRPS18A, MRPS2, MRPS21, MRPS27, MRPS31, MRPS33, MRPS5, MRPS9, MSL1, MSL2, MSL3B, MST1,
MSX2, MTA2, MTA3, MTCH1, MTCH2, MTCL3, MTERF4, MTF1, MTF2, MTG1, MTG2, MTHFD1, MTHFD1L, MTHFR, MTMR12, MTMR6, MTMR9, MTNAP1, MTOR, MTPN, MTUS2, MTX2, MUL1, MVB12A, MVK,
MXI1, MYBBP1A, MYCBP, MYCN, MYCT1, MYG1, MYH10, MYH3, MYL2, MYO18A, MYO18B, MYO1A, MYO1C, MYO1D, MYO1E, MYOD1, MYOM2, MYOZ1, MYOZ2, MYPN, MYPOP, MYT1, MYT1L, MZF1, MZT1,
MZT2A, N4BP1, NAA11, NAA20, NAA40, NABP1, NAE1, NAGK, NAGPA, NALF1, NALF2, NANOG, NAP1L1, NAPA, NAPEPLD, NAPG, NAV1, NAXD, NAXE, NBN, NBR1, NCAM1, NCAM2, NCAN, NCAPD2,
NCBP2, NCEH1, NCLN, NCOA3, NCS1, NDEL1, NDRG1, NDRG4, NDUFA13, NDUFA8, NDUFAF3, NDUFAF4, NDUFAF6, NDUFAF7, NDUFB10, NDUFB3, NDUFB5, NDUFS5, NDUFV1, NDUFV2, NDUFV3, NECTIN1, NECTIN3, NEDD9, NEFL,
NEFM, NEK1, NEK10, NEK11, NEK2, NEK4, NELFA, NELFE, NES, NETO1, NEURL1, NEURL3, NEURL4, NEUROD1, NEUROD2, NEUROD4, NEUROG1, NEUROG3, NF2, NFAT5, NFATC2IP, NFATC3, NFATC4, NFIC, NFIX,
NFKB2, NFKBIA, NFU1, NFX1, NGDN, NGRN, NHLRC1, NHLRC2, NHP2, NHSL3, NIBAN1, NIBAN2, NIF3L1, NIP7, NKAPL, NKIRAS2, NKPD1, NKX2-1, NKX2-2-AS1, NKX2-3, NKX3-2, NKX6-1, NKX6-2, NLRC4, NLRC5,
NLRP6, NMB, NME1, NME6, NME9, NMNAT2, NMNAT3, NMS, NMT1, NMUR2, NOB1, NOCT, NODAL, NOL10, NOL12, NOL3, NOL4, NOL4L, NOL7, NOL8, NOL9, NOLC1, NOM1, NOP14, NOP2,
NOPCHAP1, NOS1, NOTCH1, NOTCH2, NOTCH3, NOVA2, NOXRED1, NPAT, NPC1L1, NPDC1, NPEPPS, NPHP4, NPHS2, NPM1, NPPA, NPPB, NPPC, NPR1, NPTX1, NPTX2, NPTXR, NR1D1, NR1H2, NR1H3, NR2E1,
NR2F1, NR2F2, NR4A1, NR4A2, NR4A3, NR5A1, NR6A1, NRBP2, NRCAM, NRF1, NRG2, NRIP1, NRM, NRN1, NRN1L, NRP2, NRROS, NRSN1, NRXN1, NRXN2, NRXN3, NSDHL, NSF, NSFL1C, NSMCE1,
NSMCE2, NSMCE3, NSUN2, NSUN3, NT5M, NTHL1, NTM, NTN3, NTSR2, NUAK2, NUBPL, NUDCD3, NUDT13, NUDT2, NUDT5, NUDT9, NUMB, NUP155, NUP188, NUP210, NUP214, NUP93, NUPR2, NUTF2, NWD1,
NXPH1, NXPH2, NXPH3, OAT, OCM, ODAD4, ODF2, ODF2L, OGDHL, OGFOD1, OLFM3, OLFM4, OLFML2A, OLIG2, OMA1, ONECUT1, ONECUT2, ONECUT3, OPA1, OPRD1, OR1D2, OR4D1, OR6B2, ORAI3, ORC6,
ORMDL3, OSBPL10, OSBPL2, OSBPL3, OSCP1, OSER1, OSR1, OSR2, OTOF, OTOP3, OTOR, OTP, OTUB1, OTUD1, OTUD4, OTUD6B, OTX1, OXA1L, OXCT1, OXNAD1, P2RX6, P3H4, P4HA1, PABIR1, PACRGL,
PACSIN1, PAFAH2, PAH, PAK1IP1, PAK2, PANK3, PAOX, PAPOLA, PAPPA, PAQR5, PAQR9, PARD6A, PARD6B, PARK7, PARP10, PARP14, PARP4, PASK, PAX2, PAX4, PAX5, PAX6, PAX8, PAX9, PAXIP1,
PBDC1, PBK, PBX1, PBX3, PCBD1, PCBP2, PCDH1, PCDH7, PCDH8, PCDHB1, PCED1B, PCF11, PCLO, PCM1, PCNX4, PCYT1A, PDCD11, PDCD2L, PDCD5, PDCD6IP, PDCD7, PDE12, PDE2A, PDE4A, PDE4C,
PDGFA, PDGFB, PDIA3, PDIA4, PDIK1L, PDK1, PDLIM3, PDPN, PDRG1, PDS5B, PDSS1, PDYN, PDZD7, PEBP1, PEF1, PEG10, PELI3, PELP1, PEPD, PER1, PER2, PET100, PET117, PEX26, PEX5L,
PFDN2, PFKM, PFN2, PFN4, PGAM1, PGBD5, PGLS, PGPEP1, PGRMC2, PHAF1, PHB2, PHF12, PHF20, PHF20L1, PHF21A, PHF21B, PHF5A, PHKB, PHRF1, PHYH, PI4K2A, PIAS2, PIBF1, PIEZO1, PIGB,
PIGC, PIGM, PIGV, PIH1D1, PIH1D2, PIK3AP1, PIK3C3, PIK3IP1, PIK3R2, PIK3R4, PIK3R5, PIM1, PIM3, PIN1, PINX1, PIP4K2C, PIP4P1, PIP5K1B, PIP5K1C, PITPNA, PITPNB, PITPNC1, PITPNM1, PITPNM3, PITX2,
PKDCC, PKIG, PKP2, PLA2G12A, PLA2G2C, PLA2R1, PLAA, PLBD1, PLCB2, PLCB3, PLCE1, PLEKHG2, PLEKHG6, PLEKHH2, PLET1, PLG, PLOD1, PLOD3, PLRG1, PLVAP, PLXDC2, PLXNB2, PMAIP1, PMPCB, PMS2,
PNN, PNPLA6, POC1A, PODXL, POGLUT3, POLDIP2, POLE3, POLG, POLI, POLR1B, POLR1E, POLR1H, POLR1HASP, POLR2B, POLR2F, POLR2G, POLR2H, POLR2J, POLR3F, POMC, POMGNT2, POMT1, POR, POU2F2, POU3F1,
POU3F2, POU3F3, POU4F2, POU4F3, POU5F1, PPAT, PPCS, PPIC, PPID, PPIF, PPIG, PPIL1, PPIL4, PPIL6, PPM1E, PPM1F, PPM1G, PPM1H, PPP1R12C, PPP1R13L, PPP1R14A, PPP1R15B, PPP1R16A, PPP1R18, PPP1R1B,
PPP1R21, PPP1R36, PPP1R42, PPP1R7, PPP1R9B, PPP2CB, PPP2R2C, PPP2R5C, PPP4R3B, PPP6C, PPT1, PPY, PRAP1, PRDM11, PRDM13, PRDM14, PRDM16, PRDM2, PRDM5, PRDM6, PRDM8, PRDX2, PRDX3, PRELID3A, PREX1,
PRICKLE1, PRKAB1, PRKACA, PRKAR1A, PRKAR1B, PRKAR2B, PRKCA, PRKCSH, PRKDC, PRKN, PRKRIP1, PRLHR, PRMT5, PRMT7, PRMT8, PRODH, PRODH2, PROM2, PROS1, PRP4K, PRPF18, PRR3, PRR5, PRR5L, PRR7,
PRRC2B, PRRT1, PRRT4, PRUNE2, PRXL2A, PSAP, PSD, PSD2, PSKH1, PSMA1, PSMA4, PSMA5, PSMA6, PSMB10, PSMB2, PSMC2, PSMD12, PSMD13, PSMD7, PSMD9, PSME3, PSMF1, PSMG3, PSMG4, PTAR1,
PTBP1, PTBP3, PTCH1, PTCH2, PTCRA, PTDSS1, PTDSS2, PTEN, PTGES2, PTGIS, PTGS1, PTH, PTHLH, PTK2B, PTMS, PTP4A2, PTPA, PTPN11, PTPN13, PTPN14, PTPRB, PTPRD, PTPRH, PTPRK, PTPRN2,
PTPRU, PTPRZ1, PTRH1, PTTG1IP, PUM1, PURA, PURB, PUS10, PUS3, PUS7L, PWP2, PWWP2B, PYROXD1, PZP, QNG1, QPCTL, QPRT, QRICH1, QRSL1, QSOX1, QSOX2, QTRT1, R3HCC1L, RAB11A, RAB11FIP3,
RAB11FIP4, RAB11FIP5, RAB12, RAB21, RAB32, RAB36, RAB39A, RAB3A, RAB40B, RAB5A, RAB8A, RABAC1, RABEP2, RABL2A, RAD1, RAD21, RAD51, RAD51B, RAD51C, RAD9A, RALGAPA2, RAMAC, RAMP2, RAN, RANBP10,
RANBP2, RANBP3, RANBP6, RAP1B, RAP1GAP, RAP2A, RAP2B, RARA, RARG, RARS2, RASA2, RASGRF1, RASIP1, RASL10B, RASSF10, RAVER1, RAX, RBAK, RBBP6, RBFOX3, RBL1, RBL2, RBM12B, RBM15, RBM17,
RBM22, RBM3, RBM34, RBM43, RBM4B, RBM7, RBPJ, RBX1, RCBTB1, RCOR2, RDH8, REEP3, REEP6, REL, RELN, REPIN1, RERE, REST, RETREG1, RETREG2, RETREG3, RFC2, RFC5, RFESD, RFT1,
RFX1, RFX3, RFX4, RFXANK, RGCC, RGL2, RGMA, RGR, RGS11, RGS14, RGS9, RHBDL3, RHCG, RHEBL1, RHPN1, RHPN2, RIBC2, RIC3, RIMBP2, RIMBP3, RIMOC1, RIMS1, RIMS2, RIMS3, RIMS4,
RIN1, RIN3, RINT1, RIOK1, RIOK2, RIPOR1, RIPPLY3, RLF, RLN3, RMC1, RMI1, RMND1, RMRP, RNF111, RNF112, RNF114, RNF125, RNF126, RNF139, RNF14, RNF144B, RNF145, RNF217, RNF220, RNF32,
RNF34, RNF38, RNF4, RNF40, RNF41, RNF5, RNF7, RNF8, RNH1, RNMT, RNU11, ROMO1, ROPN1, RORA, RORC, RPAP3, RPF1, RPGR, RPH3A, RPL14, RPL18, RPL21, RPL22, RPL22L1, RPL24,
RPL27, RPL30, RPL35A, RPL36, RPL37, RPL38, RPL41, RPL6, RPLP2, RPP14, RPP25, RPRD1B, RPRML, RPS15A, RPS18, RPS19, RPS19BP1, RPS21, RPS24, RPS25, RPS29, RPS5, RPS6KA1, RPS9, RPUSD2,
RPUSD4, RRAGC, RRAGD, RREB1, RRN3, RRP1B, RRS1, RSAD1, RSBN1, RSPH1, RSPH14, RSPH4A, RSPO4, RSPRY1, RSRC1, RTBDN, RTEL1, RTL5, RTL6, RTL8C, RTL9, RTN2, RTN4, RTN4RL1, RTN4RL2,
RUFY1, RUFY4, RUNDC1, RUNDC3A, RUNX3, RUSC1, RXFP2, RXRA, RYBP, RYR1, RYR2, S1PR1, S1PR2, SAA3P, SACK1D, SACK1H, SACS, SAFB, SALL1, SALL3, SALL4, SAP130, SAP18, SAP25, SAP30,
SAP30BP, SAR1A, SARAF, SASS6, SAXO5, SAXO6, SBK1, SCAI, SCAMP3, SCAMP4, SCAMP5, SCAP, SCARB1, SCARB2, SCARF2, SCD, SCD5, SCG2, SCG3, SCML2, SCN10A, SCN3A, SCN3B, SCN8A, SCNN1G,
SCOC, SCP2, SCP2D1, SCRN2, SCRT1, SCRT2, SCTR, SCUBE3, SDCBP, SDCCAG8, SDHA, SDK2, SEC11A, SEC14L1, SEC14L2, SEC14L3, SEC22A, SEC23B, SEC23IP, SEC61A1, SECISBP2, SECISBP2L, SELENOK, SELENOS, SEMA3F,
SEMA4B, SEMA5B, SENP2, SEPTIN11, SEPTIN12, SEPTIN2, SEPTIN3, SEPTIN7, SEPTIN9, SERPINE1, SERPINI1, SERPINI2, SERTAD2, SET, SETX, SEZ6, SEZ6L2, SF1, SF3A1, SF3A3, SF3B4, SFMBT2, SFPQ, SFSWAP, SFXN2,
SFXN5, SGF29, SGMS1, SGO2, SGPP2, SGSM1, SGTA, SH2B2, SH2D7, SH3BGR, SH3BP2, SH3BP5L, SH3GL1, SH3PXD2A, SHANK3, SHC3, SHF, SHFL, SHISA2, SHISAL2A, SHKBP1, SHMT2, SHOC2, SHOX2, SHPK,
SHPRH, SHROOM3, SIAE, SIK1, SIK3, SIN3B, SINHCAF, SIPA1L1, SIPA1L3, SIRAL2, SIRPA, SIRT2, SIRT5, SIVA1, SIX1, SIX2, SIX3, SIX6, SKA1, SKI, SKIC8, SKIDA1, SKOR1, SKOR2, SLAIN2,
SLC10A3, SLC11A2, SLC12A5, SLC12A8, SLC15A4, SLC16A3, SLC17A5, SLC17A6, SLC17A7, SLC18A3, SLC19A1, SLC1A1, SLC22A12, SLC22A20P, SLC22A25, SLC24A2, SLC25A1, SLC25A10, SLC25A13, SLC25A14, SLC25A21, SLC25A26, SLC25A35, SLC25A39, SLC25A4,
SLC26A6, SLC26A7, SLC27A1, SLC29A3, SLC29A4, SLC2A1, SLC30A5, SLC31A2, SLC32A1, SLC33A2, SLC35B1, SLC35B2, SLC35B4, SLC35C1, SLC35E1, SLC35E2A, SLC35F3, SLC35F5, SLC35G1, SLC35G2, SLC35G6, SLC36A1, SLC37A1, SLC37A3, SLC37A4,
SLC38A12, SLC38A7, SLC38A8, SLC39A3, SLC39A4, SLC39A7, SLC43A2, SLC45A3, SLC46A1, SLC4A3, SLC5A11, SLC5A5, SLC61A1, SLC6A11, SLC6A5, SLC7A14, SLC8A2, SLC8A3, SLC9A1, SLC9A5, SLC9A9, SLCO2B1, SLIT1, SMAD1, SMAD6,
SMARCA2, SMARCAD1, SMARCAL1, SMARCC1, SMARCD1, SMCR8, SMG1, SMG5, SMG6, SMG8, SMIM12, SMIM14, SMIM23, SMIM5, SMIM7, SMN1, SMNDC1, SMPD3, SMPD4, SMU1, SMYD5, SNAP25, SNAPC2, SNAPC5, SNCB,
SNED1, SNHG11, SNHG3, SNHG4, SNHG7, SNIP1, SNORA21, SNORA47, SNORA5C, SNORA68, SNORA78, SNORD15A, SNORD2, SNORD32A, SNORD43, SNORD45C, SNORD52, SNRNP200, SNRNP35, SNRPA, SNRPC, SNRPD2, SNRPE, SNRPF, SNRPG,
SNTA1, SNTB1, SNW1, SNX10, SNX11, SNX16, SNX17, SNX3, SNX33, SOAT1, SOAT2, SOCS1, SOCS2, SOCS3, SOCS4, SOCS7, SOD1, SOD2, SOD3, SORBS1, SORCS3, SOS2, SOWAHA, SOX1, SOX12,
SOX14, SOX17, SOX8, SOX9, SP110, SP3, SP4, SP7, SPACA7, SPAG1, SPAG16, SPATA13, SPATA2, SPATA20, SPATA24, SPATA32, SPATA33, SPATA7, SPDEF, SPDL1, SPEF1, SPEF2, SPESP1, SPG7, SPHK2,
SPIC, SPICE1, SPINDOC, SPIRE2, SPMAP1, SPMAP2L, SPO11, SPOUT1, SPPL2A, SPPL2B, SPPL2C, SPPL3, SPRED3, SPRING1, SPRY1, SPRY4, SPRYD7, SPSB1, SPSB2, SPTBN4, SPTLC1, SPTLC3, SRC, SRD5A1, SREK1,
SREK1IP1, SRF, SRGN, SRL, SRM, SRP19, SRP72, SRP9, SRPRA, SRRM3, SRRM4, SRSF1, SRSF4, SRSF7, SS18L2, SSBP1, SSBP2, SSBP3, SSBP4, SSC4D, SSH3, SSMEM1, SSPOP, SSR2, SST,
SSTR1, SSU72, ST3GAL4, ST6GALNAC4, ST6GALNAC5, ST8SIA3, STAC2, STAM, STAM2, STARD10, STARD6, STARD7, STC2, STEAP2, STK11IP, STK17B, STK25, STK32B, STK4, STMN1, STMN2, STMN3, STON2, STOX1, STPG2,
STPG3, STX11, STX16, STX18, STX2, STX8, STXBP2, STXBP4, STYK1, STYXL1, STYXL2, SUCLA2, SUCNR1, SUDS3, SUFU, SUGP2, SULT4A1, SUPT3H, SUSD5, SUSD6, SWSAP1, SYCP2, SYK, SYN2, SYNCRIP,
SYNDIG1L, SYNJ1, SYP, SYPL1, SYPL2, SYS1, SYT17, SYT2, SYT3, SYT5, SYT6, SYT7, SYT9, TAC4, TACO1, TAF12, TAF1B, TAF4, TAF5, TAF8, TAGAP, TAMM41, TAOK1, TAOK3, TARBP1,
TARBP2, TAS1R2, TAS1R3, TBC1D10B, TBC1D13, TBC1D14, TBC1D15, TBC1D16, TBC1D19, TBC1D22A, TBC1D30, TBC1D9, TBCC, TBCD, TBCEL, TBCK, TBK1, TBL1X, TBL1XR1, TBL3, TBP, TBX1, TBX15, TBX18, TBX2,
TBX20, TBX21, TBX3, TBX5, TCAM1P, TCEA1, TCEA2, TCERG1L, TCF19, TCHH, TCHP, TCL1A, TCN2, TCP11, TCTN2, TCTN3, TDH, TEDC1, TEF, TEKT1, TEKT2, TEKT3, TEKT4, TENM2, TENT4B,
TENT5D, TERF2, TET1, TEX10, TEX22, TEX26, TEX264, TEX44, TEX9, TFAM, TFAP2A, TFAP2B, TFAP2C, TFAP2D, TFDP2, TFIP11, TGIF1, TGM3, THAP11, THAP6, THBS3, THEM6, THG1L, THNSL1, THOC1,
THOC3, THOP1, THTPA, THUMPD1, THUMPD3, THY1, TIGD4, TIMELESS, TIMM10, TIMM21, TIMM22, TIMM29, TIMM44, TIMM8B, TIMP2, TIRAP, TJP1, TLCD3B, TLE3, TLR4, TM2D3, TM9SF1, TM9SF2, TM9SF4, TMA16,
TMC7, TMC8, TMCO1, TMCO4, TMED10, TMED2, TMED4, TMED9, TMEFF2, TMEM101, TMEM106A, TMEM106B, TMEM107, TMEM109, TMEM115, TMEM120B, TMEM121, TMEM121B, TMEM126A, TMEM126B, TMEM127, TMEM131, TMEM132B, TMEM132C, TMEM132E,
TMEM134, TMEM143, TMEM145, TMEM150C, TMEM151B, TMEM154, TMEM167B, TMEM17, TMEM174, TMEM177, TMEM179, TMEM183A, TMEM184C, TMEM185A, TMEM185B, TMEM198, TMEM200C, TMEM203, TMEM208, TMEM216, TMEM218, TMEM220, TMEM223, TMEM232, TMEM253,
TMEM258, TMEM260, TMEM33, TMEM39A, TMEM40, TMEM43, TMEM51, TMEM53, TMEM54, TMEM86B, TMOD2, TMPO, TMPPE, TMPRSS13, TMPRSS7, TMUB1, TMX1, TNFRSF1A, TNFRSF8, TNFRSF9, TNFSF13, TNKS, TNNI3K, TNP1, TNPO2,
TNPO3, TNR, TNRC6A, TNS3, TOB1, TOB2, TOGARAM1, TOM1, TOMM22, TOMM5, TOMM70, TONSL, TOR1B, TOR2A, TP53, TP53I13, TP53RK, TP73, TPGS1, TPK1, TPM3, TPP1, TPP2, TPPP, TPR,
TPRA1, TPRKB, TPRN, TPT1, TRA2A, TRADD, TRAK1, TRAPPC3, TRAPPC3L, TRAPPC5, TRAPPC6A, TRAPPC9, TRH, TRIAP1, TRIM26, TRIM27, TRIM31, TRIM33, TRIM56, TRIM61, TRIM62, TRIM66, TRIM67, TRIM7, TRIM8,
TRIM9, TRIO, TRIP12, TRIQK, TRMO, TRMT1, TRMT10C, TRMT112, TRMT2A, TRMT44, TRMT61A, TRNT1, TRPC3, TRPC7, TRPM3, TRPV1, TSC1, TSC22D4, TSEN54, TSHR, TSKS, TSKU, TSLIG3A, TSNAX, TSNAXIP1,
TSPAN33, TSPOAP1, TSPYL1, TSR2, TSR3, TSSC4, TSSK6, TTC13, TTC19, TTC21A, TTC22, TTC29, TTC34, TTC39B, TTC7A, TTC8, TTC9, TTC9B, TTF1, TTI1, TTK, TTLL13, TTLL3, TTLL4, TTLL5,
TTLL9, TUBA1A, TUBA1C, TUBA3E, TUBB2A, TUBB3, TUBB4B, TUBB6, TUBE1, TUBG2, TUFM, TULP3, TULP4, TUSC3, TUT4, TWNK, TXNDC17, TXNDC5, TXNL4A, TXNRD2, TXNRD3, TYMP, TYRO3, TYSND1, TYW1,
U2AF2, UBA3, UBA52, UBAC1, UBB, UBE2E1, UBE2G1, UBE2M, UBE2N, UBE2Q1, UBE2QL1, UBE4B, UBFD1, UBL4B, UBL7, UBN2, UBQLN4, UBR2, UBR4, UBR7, UBXN1, UBXN10, UBXN11, UBXN4, UCHL1,
UCK2, UCN, UFC1, UFM1, UNC13A, UNC13B, UNC50, UNC5A, UPP1, UQCC4, UQCRC2, URM1, UROD, USB1, USE1, USO1, USP16, USP2, USP20, USP30, USP38, USP4, USP8, USPL1, UTP14C,
UTP23, UTP25, UVSSA, UXS1, VAC14, VAMP3, VAMP4, VAT1, VAT1L, VAX2, VCPIP1, VEGFC, VGF, VIM, VIP, VMA21, VMA22, VPS11, VPS16, VPS18, VPS26C, VPS33A, VPS35L, VPS41, VPS4B,
VPS52, VPS72, VPS8, VRK1, VRK3, VRTN, VSIR, VSTM2L, VTN, VWA1, VWA3A, VWA5B1, VWA8, VWC2L, VWF, WARS2, WASF1, WASF2, WASHC4, WBP2, WDFY2, WDPCP, WDR11, WDR17, WDR19,
WDR24, WDR36, WDR38, WDR43, WDR46, WDR47, WDR48, WDR5, WDR53, WDR7, WDR74, WDR90, WEE1, WFDC1, WHRN, WIPF2, WIZ, WNT10A, WNT10B, WNT2B, WNT6, WNT7B, WNT9A, WRAP53, WSB2,
WT1, WWC1, WWP2, XCR1, XIRP1, XKR4, XKR7, XPNPEP3, XPO5, XRCC1, XRN1, XRN2, XYLB, XYLT1, YARS1, YARS2, YEATS4, YIF1A, YIPF3, YIPF5, YJU2B, YOD1, YPEL5, YTHDF3, YWHAE,
YWHAZ, YY2, ZBED5, ZBED6, ZBTB10, ZBTB11, ZBTB14, ZBTB17, ZBTB18, ZBTB32, ZBTB40, ZBTB41, ZBTB43, ZBTB49, ZBTB7A, ZBTB7C, ZBTB9, ZC2HC1C, ZC3H12A, ZC3H13, ZC3H14, ZC3H15, ZC3H18, ZC3H4, ZC3HC1,
ZCCHC7, ZDHHC1, ZDHHC14, ZDHHC22, ZFAND2A, ZFAND3, ZFAT, ZFP2, ZFP28, ZFP36, ZFP37, ZFP64, ZFP90, ZFPM1, ZFYVE16, ZFYVE27, ZFYVE28, ZIC1, ZIC2, ZIC4, ZKSCAN2, ZKSCAN7, ZMIZ1, ZMYM6, ZMYND10,
ZMYND12, ZMYND19, ZNF12, ZNF143, ZNF148, ZNF175, ZNF184, ZNF205, ZNF239, ZNF25, ZNF251, ZNF260, ZNF274, ZNF280D, ZNF282, ZNF286A, ZNF324, ZNF384, ZNF398, ZNF410, ZNF420, ZNF423, ZNF443, ZNF444, ZNF503,
ZNF512, ZNF512B, ZNF519, ZNF521, ZNF565, ZNF580, ZNF585A, ZNF597, ZNF622, ZNF623, ZNF639, ZNF644, ZNF646, ZNF653, ZNF664, ZNF667, ZNF669, ZNF687, ZNF688, ZNF689, ZNF706, ZNF729, ZNF740, ZNF746, ZNF76,
ZNF761, ZNF768, ZNF777, ZNF787, ZNF827, ZNF830, ZNF839, ZNF846, ZNF91, ZNHIT2, ZNRD2, ZNRF1, ZNRF3, ZNRF4, ZRANB1, ZRSR2P1, ZSCAN18, ZSCAN22, ZXDC, ZYX

Link: http://www.ncbi.nlm.nih.gov/gene/23309
